Organism: Caenorhabditis elegans
Source: TF2DNA, genes with a predicted binding site upstream (part 3 of 3)

Predicted targets, continued:
cest-34 T01E8.1 smap-1 F36H2.5 F55G1.7 srw-89 mrp-4 E03H4.2 F45E4.18 srh-8 flp-10 T24C12.1 ZC250.2 srd-17 sfrp-1 srw-11 toe-4 ccf-1 T25G12.3 Y43F8C.17 Y39H10A.5 dyf-5 nrde-2 F59E12.1 pnk-1
fbxb-108 Y23H5B.12 srlf-7 clec-39 Y57A10A.5 acl-3 drl-1 D1022.3 F10E7.6 fnip-2 gei-3 F10D11.3 cutl-13 unc-120 B0507.1 T26H5.10 txt-5 C14H10.3 tbx-36 Y110A2AL.10 K07F5.12 sul-2 M163.11 fbxa-102 miro-1
npr-42 K06B4.4 lgc-7 Y39E4B.13 mbl-1 R09H3.2 str-155 kin-6 perm-1 frpr-4 mlt-9 slc-36.5 mfsd-13.1 sca-1 F41G3.19 nmur-3 nlp-5 R09A8.1 F23A7.1 W08G11.5 C08E8.1 btb-10 F42H10.3 sox-2 Y69F12A.1
argk-1 hil-3 F21C10.5 F35E8.13 Y71A12B.3 fbxb-35 srw-90 abcf-3 T06E8.2 H04J21.1 acox-1.3 eif-2D ZK1307.1 clec-64 str-226 cyp-33C4 gtnt-24 E03H12.7 mbtr-1 abhd-12 srab-6 pes-10 cdh-5 Y54G2A.44 C49H3.4
unc-77 mps-3 lim-7 Y73F8A.23 Y105C5B.5 C16C10.13 C29F5.1 col-153 fpn-1.1 symk-1 C05D12.5 lgc-29 T08G11.3 ttr-27 glct-4 Y54G11A.2 fhip-1 bath-41 K10H10.9 mtch-1 emc-6 W05H12.4 ins-10 F54H12.7 gna-1
F35H12.5 C30G4.2 tns-1 syp-6 mans-2 skr-12 T07G12.2 nhx-3 srw-35 str-174 fbxb-26 F45D11.1 H20J04.9 bath-45 T16G1.4 R05D11.9 srh-286 T12D8.9 str-187 snr-3 F36H9.4 T01C3.3 vrp-1 idpp-13 srw-134
rpi-2 Y106G6H.16 ugt-13 F36D1.14 F31C3.6 cht-1 fbxc-27 gcy-11 magu-2 K01H12.4 lyst-1 bgnt-1.4 arc-1 bcs-1 sri-33 Y54E10BL.3 eif-3.B sri-36 srh-228 cest-9.2 spe-21 D1022.9 cest-35.2 clec-134 ero-1
spe-5 spi-4 tsp-11 ndub-6 clec-38 R02D5.9 H23N18.5 skr-13 ceh-14 K09C8.2 F26F2.2 lips-16 F54B11.11 Y39B6A.41 F38A5.8 coel-1 Y53F4B.12 zipt-17 nhr-103 vps-32.2 cat-1 unc-69 egl-17 rgs-10 C40A11.4
pnp-1 M02D8.5 nrf-5 srg-37 lec-7 best-18 gap-2 K04C2.2 glt-7 anoh-2 W02G9.4 nlp-36 C05C8.7 emc-2 Y70C5C.1 abt-2 him-19 T24E12.12 Y51H7C.3 aars-1 ftr-1 F21C3.7 T09B4.2 C13B9.2 dpf-6
K06H7.1 ymel-1 arrd-21 srh-21 nhr-62 hcp-2 fbxa-65 affl-1 F23C8.8 lpr-2 pals-10 odd-1 str-97 srbc-27 tut-1 F08F3.6 T01C4.8 F42C5.5 C08H9.18 col-140 hrpf-1 F12A10.1 zfr-1 T23G11.1 ddn-2
egas-4 F56B3.11 T16G1.2 cdk-11.1 nhr-128 scrm-6 C14C6.2 ned-8 nspb-1 str-156 clec-202 Y81B9A.4 C13A2.2 mel-28 C26B9.6 C17E7.13 math-49 sru-29 spp-21 nhr-281 cnc-1 srt-25 F35F10.1 col-114 ZK185.1
Y71G12B.18 kreg-1 duox-2 hsf-2 col-105 C35A5.10 bus-28 gtnt-8 Y38E10A.17 F43B10.1 Y23H5B.5 clec-258 ragc-1 mlck-1 H25K10.1 skr-14 C06B8.3 oac-26 twk-45 F20D6.6 R05H10.3 T05B4.13 F27B3.5 znf-474 srg-57
sng-1 cacn-1 pghm-1 flp-4 F43C11.10 btb-14 C06E4.3 cls-3 tctn-1 clec-183 hum-2 srh-258 F58F12.2 K02D3.1 ssp-9 adh-5 C25A6.1 sea-2 nuaf-6 rrf-2 str-56 F52A8.1 mlp-1 Y73E7A.3 ZK54.3
oac-40 F46B6.2 unc-40 F13A2.2 T24A6.17 zhit-1 cav-2 sre-50 let-2 F56A4.11 srg-69 C17F3.3 T02G6.7 D1007.8 wnk-1 C04B4.5 C18H7.13 C05E4.15 T10E9.4 clec-147 frm-3 srh-73 syx-4 citk-1 srv-19
C24D10.2 ech-4 21ur-12313 praf-3 scl-15 nhx-4 C06H5.11 F26F2.3 gldi-4 F44E2.7 ndx-7 str-141 ipla-3 hum-1 C06G3.3 C53C7.3 M02A10.1 abts-2 R07B1.9 gmeb-3 F37F2.2 stg-1 rnh-1.0 Y54F10AM.6 epac-1
K04C2.5 lgc-8 Y75B8A.7 Y43D4A.1 C17F4.8 F02H6.2 cic-1 pat-2 nhr-261 C05C10.7 F30F8.9 cpt-4 C36B7.1 arx-6 acs-3 Y48G9A.7 pifk-1B srw-67 R05G6.1 ceh-49 nssp-5 srsx-32 T10C6.7 ceh-51 clec-221
T28A8.8 his-50 F07C3.16 C18H2.2 ugt-46 Y73B3B.1 trp-1 tub-1 C02F12.5 phy-3 cyd-1 dct-10 clec-219 lgc-30 C49G9.2 pgk-1 T14E8.2 cdr-1 fbn-1 C28A5.6 lact-5 F14H8.8 C18E3.1 nhr-92 lev-11
F58F6.6 F59A6.2 sru-45 mgl-3 ift-20 gfrl-1 F07E5.7 gcy-33 skpo-3 nmat-1 Y105C5A.1273 app-1 C06H5.12 trcs-2 R12A1.3 F02C12.1 cest-3 C06E1.7 Y22D7AR.2 cyp-14A3 F56A8.4 glb-26 vab-19 ceh-16 test-1
txdc-12.1 lron-13 F42A10.5 Y81B9A.2 spe-48 pals-33 F14D7.12 Y51H7C.15 R02F11.2 K12H6.7 erd-2.2 srlf-28 mrpl-16 mex-1 K07H8.7 aho-3 col-60 ptr-22 Y54F10AR.1 lis-1 cst-1 pkc-3 H31B20.1 tdpo-1 F54B8.1
srt-3 srh-130 rpn-9 C23H4.6 ceh-13 C44C10.5 C53A3.3 F19D8.2 ZC266.1 Y43F8B.3 ZC196.9 acs-19 Y38H8A.12 dis-3 fbxa-16 fos-1 F28H1.4 F12E12.1 fbxa-156 pqn-57 Y37E11AL.1 W09G3.6 Y45F10A.7 Y71H2AM.20 yars-1
col-113 T04F3.3 Y71G12B.5 Y39A1A.10 skr-16 aagr-2 pud-1.2 his-49 fbxb-92 dlc-3 rfc-1 T21E8.6 abhd-14 Y87G2A.20 ZC449.4 odr-10 sri-53 F40H3.1 sds-22 EGAP4.1 T19H12.2 ugt-6 mog-3 faah-1 F45E10.2
F54B11.8 C13A2.11 sli-1 srh-187 Y5H2A.4 lgc-12 mfsd-8.1 ubc-24 C47A4.5 dnc-2 sre-54 R10E4.11 hrg-10 cal-6 otub-3 T20D4.19 M199.9 Y116A8A.2 supr-1 C42C1.9 Y75D11A.6 hhat-2 str-256 ZC84.1 rsd-2
set-17 C17F4.12 F58A6.2 oac-21 Y40C7B.5 asd-2 C31H5.1 Y69A2AL.2 fbxb-7 K06H6.1 wrt-2 F22B8.3 srh-118 F59B2.15 C06C3.12 ist-1 rcan-1 clik-3 ttr-50 C18H7.14 orc-1 irld-59 F36A2.14 gtnt-13 T14G8.3
mks-6 Y58A7A.5 fbxa-147 ZK262.19 nhr-32 C54G4.3 C53B7.2 puf-9 tbx-41 F44B9.10 21ur-4153 nhr-149 C27H6.9 nlp-43 Y38A10A.2 F58A3.3 F58F9.4 idpp-4 Y43C5A.2 trmt-10A hum-6 T26E3.10 spcs-1 C10A4.3 mrpl-15
dph-7 H19J13.2 srh-2 col-49 ncx-5 clc-25 bgnt-1.2 nadk-2 F17H10.2 C26G2.2 srh-76 Y70C5A.4 ifas-2 spe-15 del-8 wts-1 acr-17 cogc-3 idhg-2 Y32B12C.1 ptr-21 cbd-1 F37C4.5 Y11D7A.5 pfas-1
F09E5.7 F52C6.12 ceh-85 srj-29 spig-17 fln-1 btb-9 Y53F4B.62 R06C1.4 sra-14 rpa-3 puf-5 F43C1.5 orai-1 B0261.5 Y73F4A.3 col-184 Y92H12A.5 Y44A6C.2 nhr-69 ida-1 R05H11.2 C03B1.14 lgc-56 C01G10.4
C45G9.12 T24D5.3 dgtr-1 Y26G10.6 slc-46A T07F10.3 C50F4.8 C23H3.5 F54F2.9 tcl-2 glct-5 cus-2 F36D1.13 him-17 nsph-1.1 Y102A5C.40 Y94H6A.2 F14D2.19 lido-1 vha-19 pqn-22 F35G12.12 T27A1.2 C56A3.4 egl-10
hrpk-2 cgt-3 rund-1 str-19 rga-4 mpst-5 W09C3.2 T23B3.2 lgc-28 clc-7 end-3 str-77 srbc-45 F44G4.7 ugt-20 Y81B9A.3 nspb-2 pole-1 pqn-94 C05E4.12 C50C3.1 F15D4.4 gcy-28 ilkp-1 eva-1
Y43F8C.7 let-756 C46G7.5 nep-11 C53D6.7 R10E8.5 T08H4.2 cdl-1 F31E3.12 htz-1 fbxb-104 trt-1 mog-5 F57G4.11 sod-3 C04C3.14 F13B9.2 C08B6.2 mdt-1.2 nhr-266 Y65B4BL.7 mct-1 ZK546.7 D1025.1 lir-2
hsp-43 F02H6.6 Y75B12B.1 txt-4 clec-204 ceh-81 T07D3.6 dhs-25 T06D4.1 daf-28 zig-12 clec-223 W04A8.6 tpi-1 str-252 C18F10.9 Y75D11A.2 C34E10.9 B0280.17 K06B4.15 clec-28 gly-18 asb-1 Y116A8C.1 F21H12.2
R05D7.7 T13G4.7 Y73B3A.18 vps-8 Y73B3B.3 M02B1.3 kvs-5 dpf-2 lsd-1 F36H2.6 fbxb-61 tag-314 F44A2.3 col-37 K11H12.8 gur-4 tor-1 F40G12.10 B0228.6 dct-1 T19H12.3 M151.7 B0252.5 C01B10.3 F21D5.3
R53.4 dod-17 Y53F4B.23 F14H3.14 T04A6.1 srsx-19 sru-3 fmo-2 F02H6.71 Y9C9A.17 F59E11.7 egli-1 C30G4.5 F17C8.9 far-5 21ur-14437 C53B4.2 clec-218 F54D5.7 ugt-15 F32H2.7 srab-7 rft-1 T04A8.7 srw-32
E01G4.5 gst-10 lido-9 T26H5.11 asp-9 srh-183 C49C3.11 tyr-3 C45H4.14 mrps-11 nse-1 clec-234 C10C5.5 ZK867.2 clec-21 srt-61 C39B10.4 Y105C5A.24 cct-4 F59A7.5 cutl-21 clec-250 C46F4.3 acp-7 C34C6.9
Y57G11C.31 F01G10.10 C46C2.7 C29F3.3 duo-3 lact-8 sre-27 unc-32 cya-1 R07E5.7 F46F5.16 mtpn-1 Y50F7A.2 F22E5.2 M142.8 meg-4 Y64G10A.1 T13H5.8 cbp-2 F53E4.1 scl-12 spe-11 T27F6.6 srh-184 F11G11.5
F10G8.2 cey-1 cutl-16 F53E10.3 rpn-11 klu-1 lin-66 F32A11.1 lido-11 T17A3.12 F29G9.1 tag-151 nhr-168 gpx-2 cest-16 fbxb-47 mop-25.1 dars-2 Y37D8A.26 Y38F1A.4 T04C12.7 fum-1 sms-3 nos-1 nhr-154
B0334.10 F10G2.1 Y41C4A.17 srbc-11 his-27 F14H3.15 B0035.18 C23G10.7 sre-49 panl-3 clec-40 npa-1 Y71G10AR.4 lsm-3 Y55F3BR.2 W06A7.4 nprt-1 C52E2.4 F55D12.6 ddx-19 Y52B11B.1 twk-11 hmit-1.2 T22G5.3 rnst-2
srd-35 nbet-1 T12A7.6 gpdh-1 W01C9.1 ZK1320.3 F26D11.13 ZK84.1 R07G3.8 F52F12.8 T23D8.3 snf-10 F32B4.5 T05A1.5 heri-1 F09F9.3 frpr-6 C51E3.10 F10E9.1 C25A11.1 D2007.3 F21C10.3 C35D10.3 T25B2.3 srt-14
csn-3 F54C9.7 T05C1.5 gsox-1 arrd-20 metl-9 nhr-153 F54D5.9 F20D6.8 Y66A7A.9 pptr-2 T19D12.5 acox-1.1 dmsr-7 pqn-11 rfk-1 M199.134 lin-53 tsn-1 D1053.3 Y45F10D.14 tofu-4 ins-1 bud-31 T05B4.4
F53F1.2 spl-2 K03B4.6 acl-6 F07C4.10 C08E8.11 rpl-23A.1 mdt-29 F42A9.11 snt-7 try-4 hpo-36 ptp-3 ndub-11 rmd-2 nhr-216 F44D12.2 hpo-38 sel-13 flp-24 Y40H7A.3 nssp-89 lips-12 sec-15 VY10G11R.1
F55B11.2 srx-33 F25H5.7 nhr-241 mrps-12 srz-62 str-9 Y54G11A.3 H10E21.1 C09D4.4 clec-189 ifta-1 clec-29 old-2 Y73C8C.8 ufm-1 ekl-7 crls-1 F53B7.4 Y22D7AL.7 pals-11 C41G7.8 Y37E11AL.5 F31B12.4 C16H3.3
nssp-24 bath-36 C17H11.1 T23G11.10 efhc-1 urb-1 hpo-35 T28D9.12 F44F1.4 gpa-11 F09G8.7 F18A1.7 srw-54 T24D3.2 egg-5 nssp-56 Y22D7AL.3 ceh-28 csq-1 F58G6.3 fat-5 cutl-29 sup-10 hlh-8 Y15E3A.3
tgt-1 C26B9.1 F01F1.11 sta-2 rps-17 K01A2.12 T05B4.12 Y39A1A.20 syd-9 M03B6.5 ntl-2.2 peb-1 vit-4 R07H5.11 Y59A8B.19 srt-44 srz-70 F21D9.4 rege-1 cah-3 C17C3.9 F40G9.17 ZC250.5 nspe-7 mca-1
R13H4.6 faah-2 M88.3 mvb-12 cwn-2 ccep-290 irld-41 spp-15 C07B5.6 srx-24 sph-1 vps-22 R11G1.1 plk-1 vha-15 dsl-6 him-5 Y48E1B.3 gon-2 C09G1.3 B0034.1 T12A2.3 clec-35 F58G1.2 C03A3.1
F55A11.6 plx-2 W03F11.4 T12C9.7 C32E8.1 ugt-33 glrx-22 pph-4.1 arrd-13 zig-10 mrps-25 C29E4.13 B0507.6 F43D2.3 usp-39 Y75B8A.13 pid-3 hel-1 Y7A5A.5 irld-58 C24A3.1 fbxa-47 vps-34 npp-21 C45G9.14
Y65B4A.9 F59E12.6 T02G5.14 sas-5 siah-1 T26E4.4 pitr-2 sru-48 fbxa-211 lgc-14 gcy-8 slc-17.8 srh-277 kcnl-1 Y9C2UA.1 ZK430.5 fbxb-37 F59B1.6 attf-3 dnj-17 Y41G9A.5 C54E10.7 dpy-27 C26D10.7 Y37H2A.18
C32B5.13 srh-27 hmg-1.1 mppb-1 M05B5.1 srj-25 T08B6.9 C08F11.2 xpg-1 Y73B6BL.270 tyr-4 K01B6.3 lact-6 C35B8.3 H14E04.2 sosi-1 B0563.6 F41H8.2 bas-1 Y4C6A.1 fbxa-46 Y65A5A.24 drsh-1 K04G11.3 nhr-215
T05A12.6 Y41E3.18 Y67H2A.7 srv-15 F22D6.15 tag-10 B0024.18 F39F10.5 Y47G6A.13 abt-6 tbcc-1 ZK813.1 ceh-93 R05G6.10 M01F1.9 cdd-2 F35H8.2 DH11.2 sre-38 R06F6.12 mev-1 C33C12.10 oac-48 F46C5.4 T02H6.9
nhr-245 pqn-62 ZC262.2 smgl-1 srab-18 chd-3 C47A10.16 str-166 JC8.4 C34F6.12 F15B10.3 T05F1.13 ztf-25 fkh-10 F10C1.9 M176.10 oac-24 F30H5.5 blos-4 C17G1.2 F57B9.1 sand-1 Y49E10.29 csc-1 K07H8.9
C36F7.5 F09G2.1 daf-38 srg-1 C44F1.1 ipla-1 R05G9.3 ttr-33 ddp-1 srd-5 dmsr-8 R10E8.3 C08G5.3 Y106G6G.6 lgc-35 usp-50 sip-1 C41D11.10 oct-1 F57C12.6 K05C4.7 ugt-19 snf-2 srz-56 ZK686.2
W01B11.6 T03F6.4 srab-16 Y54G2A.28 Y54F10BM.13 flp-12 srh-308 F07C4.6 snf-6 dyf-3 dmsr-10 F34D10.8 ola-1 tba-5 F23H12.5 rnp-6 idpp-6 bre-2 gpx-8 F58D12.3 nep-24 F42G10.1 C15C8.5 srd-25 F32E10.8
Y105C5B.3 H10D12.2 str-28 sao-1 C35A11.3 daf-15 C54C8.3 trf-2 tre-5 sshk-1 Y38H8A.7 F46H5.7 clec-239 F27C1.1 srxa-1 dpm-1 H12I19.115 hpo-39 ceh-100 pdxk-1 E02C12.10 T11G6.7 F16B3.2 cyp-14A5 srx-111
col-47 srz-103 josd-1 T08G5.2 C34F6.9 fbxb-5 aqp-8 C06G1.1 W04E12.4 K07F5.15 got-1.3 gei-4 pdf-2 C03C10.7 egc-1 smrn-1 C17G1.5 R03G8.1 grdn-1 egl-6 F54D12.7 F25G6.9 F36F12.4 skpt-1 ogt-1
ZK218.8 T24H10.5 dylt-1 R09H10.3 nhr-210 klp-6 hbs-1 fkh-3 F44B9.2 alg-1 clec-259 jmjd-4 C18G1.1 F56D2.3 F13A7.1 str-125 slcr-46.1 Y39A3CL.3 sumv-1 tag-278 sas-6 H08M01.1 T28C12.5 sri-78 sri-73
twk-43 F40G9.15 F35C11.4 rei-1 aqp-10 nssp-80 trhr-1 ctsa-3.2 Y43F8B.7 hsr-9 T04A11.4 nas-2 fbxc-47 nhr-254 his-16 hot-5 E04F6.8 F54D8.6 F33E2.4 nhr-91 F58E1.13 F58A6.1 nuc-1 ifd-2 gcsh-1
F54D5.3 npr-13 C44H9.6 M01F1.8 dhhc-14 Y43F8B.10 lpr-6 ubc-14 Y54E10A.10 R02F11.9 ZK265.7 pinn-4 srh-75 col-44 msp-64 smc-4 M01B2.8 M01G4.1 Y19D10A.10 C47E12.11 pir-2 C04A2.15 F53A10.2 C07F11.2 ZC21.9
his-70 hdl-2 T06C10.3 M02F4.1 pgam-5 F59A1.16 nlp-26 let-805 puf-12 clec-194 gpc-2 F48E3.9 C01G10.9 srw-33 C54F6.3 T10H10.2 trx-2 C10G8.2 puf-11 W07G1.7 Y45F10C.1 vamp-7 str-153 T09B9.4 W07E11.1
mlc-5 Y51A2B.6 srh-290 sprr-1 D1005.2 ugt-25 sid-3 arrd-4 T09F5.1 fbxb-70 Y62H9A.12 F36H12.3 exc-6 txt-14 srh-15 nol-10 rlbp-1 T16G1.7 oac-42 rle-1 nhr-67 Y71G12B.38 T02G6.3 gur-5 vps-36
arrd-19 tcer-1 ceh-37 Y102A11A.3 Y42H9B.3 evl-14 acc-3 T13F2.6 ZK688.11 K08H2.10 sup-9 zig-3 K10H10.13 F40G12.6 nhr-209 somi-1 ska-1 nhr-13 asm-2 glr-10 pdr-1 lgc-13 hlb-1 twk-3 mlt-2
C17B7.3 hpo-2 C18A11.6 ztf-2 inx-17 sym-1 F42A9.7 mtx-2 K02E11.5 fbxc-32 srj-14 gcy-7 Y23H5B.7 gspd-1 erp-44.3 lat-2 clec-162 srw-22 C02F5.10 F49C12.12 clec-57 thn-5 K09C8.7 flh-1 srw-60
B0024.4 scbp-2 glb-19 sur-6 shpk-1 rsd-3 gpap-1 F08G2.4 CE7X_3.2 heh-1 F56F11.4 frm-5.1 F20D6.1 Y40H7A.9 sdz-3 trpl-5 rnh-1.1 semi-1 ced-5 mrps-24 cogc-6 C03B1.2 rnp-8 sss-2 srbc-2
F54D12.4 srh-78 C25F6.8 B0041.8 idh-2 T08G2.2 xpc-1 kin-10 T04A6.2 fbxa-195 srh-251 F09C6.15 Y105C5A.508 air-1 sra-34 grsp-1 col-135 M199.2 C16A3.2 Y42A5A.3 Y59C2A.3 tbc-10 T11F9.7 col-125 C40H1.7
ZK669.3 cra-1 Y71F9AL.9 col-61 Y59E9AR.8 nlp-24 W09D6.1 lap-2 ZK678.3 mfsd-12 Y54F10AM.11 Y34B4A.10 Y47H9C.9 aex-4 sri-5 F09C6.10 T24D5.4 nssp-70 T20D4.3 K08C7.4 B0207.7 npr-40 bath-38 F48F5.6 folt-2
nspe-4 F15A4.5 ugt-43 fbxc-14 ZK637.15 nhr-66 hpl-1 clec-56 abu-6 tsp-15 twk-24 C56A3.5 cdc-50.B unc-45 nfi-1 AH10.2 mrp-6 sdz-20 oac-31 C04G6.13 snpc-3.4 F22E5.7 F46F5.15 F21G4.3 C07A4.3
C43E11.12 K10C9.4 cest-29 rsp-6 F07C6.6 F43G6.17 K10B3.1 T01B10.5 scl-1 bcat-1 F46G10.4 ZK1307.9 C30H6.12 kbp-5 Y18H1A.15 algn-12 fbxb-60 C35E7.4 K08D10.5 C34D4.2 str-129 fbxa-203 mig-14 xrep-4 che-13
Y57G11A.4 F40H6.2 tdrd-3 pmr-1 ZK1290.11 fipr-12 lmtr-2 Y53G8AM.7 dgs-1 odr-4 E02H9.9 srw-130 F59E12.3 pugs-9 C05D10.4 F58E2.2 sahd-1 F21C10.4 C02B10.6 spas-1 R02E12.5 Y41D4B.24 dpy-5 Y15E3A.5 F58D5.7
ubc-17 daf-1 srlf-30 T09A5.15 col-137 Y57A10A.27 F56C3.3 mtcu-1 F16A11.1 oac-43 lec-1 hsd-2 F36D3.14 kcc-2 Y43E12A.3 irld-14 ZK1240.1 C34B4.3 srt-62 ZK993.2 C06A12.3 srh-80 hira-1 F40G12.2 lido-4
C27F2.6 E02H4.2 twk-28 C10B5.1 C48E7.6 ZK354.9 C14C11.4 gkow-1 rbg-1 srw-133 Y54G9A.9 set-11 K01D12.7 pacl-1 catp-4 rpy-1 C34F6.5 Y9C9A.8 C13E3.1 T26E3.6 C45G9.2 F41D3.8 gcy-25 bus-22 R04B3.2
F09B9.5 ubc-3 E04F6.15 fbxa-13 clec-22 gldi-6 F33G12.7 R07C12.3 srh-34 F53G2.2 F31B9.4 K07C11.7 F26A1.9 cysl-3 F45E6.1 F38G1.3 C42C1.8 ttr-2 C32D5.8 fbxa-127 F14F7.4 Y48G1BL.6 R05A10.5 lab-1 ant-1.4
srh-56 T09F5.20 dgat-2 utx-1 H11E01.3 C52E2.3 Y57G11C.30 str-67 tba-6 pmlr-1 C18H7.11 T05B4.10 pot-3 tbb-6 rpom-1 acr-21 str-87 T06H11.2 pef-1 grwd-1 F32G8.2 dsc-1 psf-3 Y39A3B.1 ins-39
ugt-49 npp-18 ZK673.5 srh-83 F20D1.3 hlh-26 C01G6.3 Y43F11A.4 C06C3.7 C40H1.8 F53F8.6 F17C11.6 ins-5 clec-123 fbxl-1 C44C10.3 Y41D4B.11 T24D1.3 T03G11.9 ptr-10 Y49F6A.5 flp-7 ceh-30 F48E3.6 fbxa-73
marb-1 rei-2 E02H9.7 C27C12.3 nas-14 swan-2 npr-16 chil-12 pals-2 nhr-49 F41C6.4 F54C8.6 hrpk-1 pri-1 nhr-234 T20D4.13 C10E2.4 dog-1 F15E6.10 C54D10.3 fndc-1 W06G6.9 Y43F4B.10 C47E12.10 ugt-57
cyp-33C7 F32D8.5 rskn-2 W03D8.11 Y54G2A.15 arx-2 wah-1 F56H6.4 Y51A2B.16 hpo-40 arx-1 F43C9.1 unc-36 Y37E11B.5 C10C5.4 F12A10.8 acox-3 helq-1 srp-2 tmem-39 nssp-82 F55F10.1 htip-2 sike-1 aexr-2
F56A11.7 arrd-2 Y106G6H.13 sri-10 C07A12.18 inx-11 ceh-22 T10E9.6 use-1 K08C9.5 W05H9.4 tbx-42 srsx-34 E02H9.1 fitm-2 tomm-7 Y66D12A.30 fbxb-21 mes-6 degl-1 21ur-15405 str-231 aps-1 F39H12.1 ZK675.4
ZK783.5 F52G3.5 F16B4.7 bath-44 eor-2 sec-20 gtnt-57 nssp-22 his-58 F53C3.5 teg-1 T28H11.7 eme-1 cdc-48.1 F31D4.2 sri-67 W02H5.1 srx-65 C09D4.2 arx-3 Y71G12B.30 evl-20 F18A1.1 asna-2 ZK512.1
fars-1 irld-5 M117.1 cof-2 F56D5.6 unc-59 srz-12 srbc-83 F49E8.7 math-29 clec-2 mans-4 lite-1 EEED8.15 K10G6.5 nspa-8 nssp-37 gly-10 R102.11 spat-1 tnt-2 dmsr-1 Y75B12A.2 max-1 B0524.2
F49E10.4 gpa-17 Y38F1A.7 pup-2 F35F10.6 K04G2.12 bath-15 srbc-18 cor-1 srap-1 dhhc-7 chaf-2 F44G4.6 M04D8.5 otub-2 mct-2 fkh-4 Y6G8.15 srw-10 T16D1.1 skr-8 F55B12.10 allo-1 gtnt-47 unc-1
W01B6.5 sas-7 C06E7.88 dod-6 C05C12.1 F27B3.8 F13A7.12 mrpl-21 nhr-164 srx-54 C55A6.6 F15H10.8 H16D19.3 srg-48 srz-79 gpdh-2 vps-39 hrdl-1 srj-39 cki-2 C07A9.5 spe-49 glct-6 F26A10.2 clec-51
unk-1 ril-2 Y67D8C.6 mom-1 hgo-1 str-250 F08F8.7 ugt-2 F38B2.6 exos-2 C29F9.5 dnj-27 F26F4.12 F36D1.12 hum-5 Y55F3BR.11 C13A10.1 F46B6.6 fbxc-26 T23B12.6 Y46H3A.5 sprr-2 rnh-1.2 aman-1 F56D6.9
drh-3 abf-3 metl-5 his-28 mnp-1 Y48A6B.8 Y110A2AR.1 C04E12.5 odr-8 cpg-19 ephx-1 R10H10.4 C28H8.5 clec-224 klp-17 lips-15 zyg-1 nhr-174 bir-2 cdc-48.2 ZK1098.2 Y92H12BL.1 ugt-58 srh-279 lury-1
fbxa-194 C16C8.21 rips-1 F30F8.1 F53A9.3 lgc-57 ZK1025.2 K09H11.6 F19B6.3 erl-1 ctps-1 abcx-1 F58G1.13 myo-2 F32H2.11 lron-3 ttr-46 sre-39 spch-1 C50H11.13 R12B2.2 ZC443.1 Y17G7B.3 R07H5.9 ugt-21
lin-14 nmgp-1 T02G5.7 F15E6.6 nhr-144 F14F9.2 sri-30 ZK1240.5 exos-9 Y43D4A.2 ZK1240.9 str-135 C46H3.1 Y102A5C.36 cuc-1 fbxa-88 Y23H5B.2 F13A7.7 sun-1 fipr-11 C17E4.11 Y47G6A.25 ahr-1 amt-1 bca-2
T06E6.15 F44F4.3 kin-14 popl-4 nas-16 C44B7.11 mrp-2 D2007.1 C16C4.17 gck-3 mdt-22 sra-38 Y4C6B.1 C33H5.13 F54B3.1 R09A8.5 T02G6.5 srx-10 F15G9.1 eng-1 srh-28 C33F10.12 str-96 F49H12.3 C03B1.4
fbxc-21 cgh-1 C55C3.8 EGAP2.2 rfip-2 str-8 twk-23 srt-54 bro-1 pgp-12 fbxa-53 srw-47 Y32B12B.8 T01D1.4 Y11D7A.8 F54F7.9 F48G7.7 C02B8.12 T07E3.3 F38B6.3 fbxc-50 spt-16 nte-2 spe-9 syf-3
Y48G1C.6 C14A6.12 C28D4.7 nhr-188 clec-73 AC8.7 F46C5.7 T26C12.2 F42C5.4 F14D2.11 syp-1 W09G3.7 atf-7 his-47 tag-77 F11D11.21 Y59E9AR.1 F09C6.12 unc-79 srj-27 C06B8.2 spe-57 clec-215 Y59C2A.1 srr-4
M199.7 F54A3.2 taf-7.2 sri-16 pept-3 tct-1 myo-5 swt-2 his-42 mboa-2 lin-7 C05B5.1 psme-4 W06H8.4 Y67D8B.1 cdc-37 D2024.4 Y53C10A.15 F45H10.5 Y48G1A.2 osp-1 arg-1 B0564.9 F42A9.9 sago-1
ver-1 epg-9 srd-29 F31B9.2 ttc-37 scl-14 atln-2 set-13 skr-3 C10G11.8 F54E7.9 pges-2 Y73F8A.10 sma-3 F54D5.2 epg-7 F28A10.4 C03B1.6 oac-4 mrps-17 F09F9.1 pos-1 srv-5 zim-2 nlp-15
F31D5.2 nhr-203 sex-1 C11E4.7 F53B3.3 C24H12.11 tric-1B.2 Y53C12A.3 srd-60 K08D10.14 ZK973.9 mrps-15 sec-23 csn-2 W04B5.2 parg-1 C09D4.9 F58G6.7 fbxb-66 Y49E10.30 str-116 dna-2 F26G1.11 col-77 Y116F11B.2
cpg-20 taf-8 frpr-7 Y18H1A.2 spig-11 Y41D4A.4 F37C12.14 abt-5 cyp-36A1 T04G9.7 E01G4.6 pir-1 nhr-229 gtf-2H4 gst-37 twk-10 dsl-7 cest-31 W06D11.3 madf-5 T19C3.6 ngp-1 srh-79 B0281.1 nas-39
xtr-2 F53G12.9 ZK1193.4 algn-6 Y47D7A.6 rab-21 col-163 nep-8 M57.3 zif-1 F44F4.9 tag-329 Y7A5A.13 ZK945.7 F23C8.1 bus-24 scrt-1 F08F8.10 F17C11.4 best-4 ttr-18 hda-6 T26C5.3 bpl-1 C13A2.10
F59D6.1 T07E3.4 far-2 F59F3.6 arl-3 C05C10.5 strd-1 srh-55 unc-76 C15H9.4 F49H6.5 F15D3.4 unc-41 pat-6 C26B9.5 C53A5.9 spc-1 spp-10 C44B11.1 F23D12.4 clec-15 mrps-18A nhr-21 nssp-30 unc-6
R07E3.6 Y6E2A.1 his-38 rha-2 nekl-2 best-3 Y62E10A.20 srw-36 mec-8 egl-43 K02B12.2 str-63 W05B10.4 col-38 fbxa-80 nlp-21 F47D12.3 copg-1 wsp-1 ugt-36 C40A11.6 gpa-18 tag-89 gtf-2E1 cyp-23A1
elpc-2 W08D2.11 F07C3.3 tatn-1 K07B1.4 srw-21 srg-56 kvs-2 Y4C6B.2 C35D6.3 T22B7.7 irk-2 T07F12.2 C05C8.1 cox-6B F52E1.17 clec-18 Y73F8A.22 ncam-1 Y9D1A.2 srx-110 Y46H3C.5 cla-1 lips-10 K07E8.7
tipn-1 W04G3.12 let-607 ZK909.7 hpr-17 gex-3 R106.1 C38C6.3 penr-1 rbm-34 otub-4 B0432.9 srw-88 F40F8.11 cip-2A pin-2 ant-1.2 F56D2.2 F56H11.2 F40G12.11 F55H2.5 tat-2 fem-2 C14F11.4 nta-1
T25D3.4 srab-1 Y105C5B.1 B0218.5 T04A11.1 B0336.13 H12D21.11 npr-27 C55C3.7 pxd-1 clec-188 C15F1.1 fbxb-80 gasr-8 moc-6 Y71H2AL.2 ckb-1 tag-280 vps-2 rae-1 T25E4.2 B0403.3 ZC15.3 gnrr-6 T07F12.1
F28H1.5 aass-1 Y73B3A.10 F34H10.4 C06C6.6 F38B6.8 K12H4.5 snt-1 txt-3 acd-1 W04G5.7 ZK856.14 F10E7.3 ins-22 F31B9.3 Y81G3A.6 C06C3.3 vha-12 C09B8.8 gcp-2.3 F56D3.1 math-27 tomm-20 K04F1.1 grd-15
Y105E8A.14 octr-1 C13A2.3 pcmd-1 R04B5.5 C41A3.2 C08F11.12 ZC239.5 nssp-85 fbxa-116 ssq-4 R11D1.4 Y73F8A.33 spp-18 lpr-1 H04D03.6 mmaa-1 lbp-7 eat-17 F10C1.1 sra-27 dhhc-8 hmg-11 sri-21 mksr-1
fem-1 rbbp-5 F59D12.3 F41E6.8 srh-255 rpt-5 Y27F2A.9 W07G4.1 skr-7 F59E12.9 R105.1 pdtf-1 Y54F10AM.8 T09E11.6 gly-17 T14B1.1 ham-1 T10G3.8 C04H4.1 srsy-2 C17G10.6 ZK1290.1 amt-2 ppm-1.D srx-119
F29C6.1 D1069.3 Y105E8A.28 M163.1 K07B1.8 cutl-4 Y59A8B.25 F57B1.1 glp-1 enri-1 W04G5.4 klp-18 gldi-5 Y110A7A.21 Y57A10A.7 ttr-58 swt-6 T05C12.15 Y57E12B.1 ceh-76 T07C12.10 str-165 swsn-4 hrpc-1 asns-1
irg-6 Y47D9A.1 T25G12.2 F55G11.8 fbxb-117 kle-2 C04H5.7 C17G1.14 exc-5 R06A10.1 ZK858.2 zyg-11 F36F12.7 nhr-58 F20B10.3 rep-1 ZK563.2 srx-84 dhs-21 F13E9.13 F16G10.6 fipr-23 mex-5 H12I13.6 twk-21
fbxa-216 K07A1.13 T26G10.3 H38K22.7 atat-2 C14C10.2 chil-15 B0348.1 bli-2 C53C11.2 T04B2.8 tftc-1 gck-2 T05G5.1 cept-1 C31H2.3 ZK1307.3 R09A8.2 C14C6.13 ttx-3 kcc-3 nssp-3 spig-9 srj-44 hda-1
nep-18 sid-2 Y51H4A.8 cdh-9 fbl-1 ulp-1 nep-23 C14A4.13 nhr-25 col-56 T02G5.11 phdh-1 F35F11.3 C45E5.1 C54F6.15 F31A9.2 ceh-75 F02E9.1 ceh-54 nspb-5 F13B6.1 unc-83 C25A11.10 srh-200 swt-1
Y62H9A.11 srw-102 C46E10.9 rpl-36A gldi-7 mrp-8 W02G9.10 srh-33 H03E18.1 pqn-63 C07A9.9 R07B7.8 fkb-8 F26F2.10 srx-85 Y32B12A.5 smg-4 K08D10.9 fat-6 nssp-42 H25P19.1 F28B1.3 popl-1 cest-6 Y97E10AR.2
B0294.3 ZK1225.4 tag-273 cbpl-1 acd-5 mec-19 clec-102 clec-157 Y40H7A.10 T06F4.3 F28C6.10 F10A3.16 wht-5 C31G12.1 Y45G12C.3 nhx-8 F32B5.6 acp-6 ced-13 eat-18 fbxa-31 F55G1.15 srbc-59 F57A8.1 W05E10.2
hsp-70 sup-17 srdf-3 K09F6.7 K10C2.2 chtl-1 F40G9.14 C06E1.9 clec-182 T06E4.7 scpl-3 lat-1 clec-53 21ur-2108 W03C9.2 Y53H1B.2 srlf-31 D1014.4 C14E2.7 nlg-1 F35C11.7 F55G11.10 his-39 cutl-17 ttr-31
EEED8.4 K09E9.7 mtrf-1L Y73F8A.15 Y75B7B.2 asg-1 srh-296 BE10.1 Y54E2A.10 rict-1 hsp-16.20 C47E8.11 M05B5.7 dpy-13 W02H5.8 irld-44 srh-181 nhr-211 W03A5.1 dmd-10 Y42G9A.2 srd-40 jmjd-3.3 acl-11 C01A2.6
cri-1 C45G9.11 nhr-173 C28D4.4 R151.1 sru-47 clc-2 K10C9.7 gipc-2 C50E3.2 wago-11 gskl-2 F53F4.16 nhr-101 unc-104 F53A2.1 usp28 taf-3 F21D5.6 mab-7 tomm-70 sec-12 mrps-23 C14C11.7 kola-2
srh-11 gpa-4 gtnt-15 srt-43 unc-49 bath-31 cps-6 F28C6.8 math-15 Y82E9BR.20 T02E9.5 W01A8.8 nssp-11 C29F7.10 gly-5 srw-119 lmd-5 ints-8 bah-2 nhr-220 sel-7 nars-2 T27A10.5 scl-2 R13H7.2
gcy-31 srh-275 nkb-3 bra-1 inx-22 K09H11.11 C34B2.4 phat-7 R10F2.5 cids-1 eef-1B.2 sre-24 dyc-1 rpb-3 fipr-24 D1007.10 T20B3.1 pgm-3 C04F5.9 H13N06.2 F43E2.9 F32B6.4 rml-3 eps-8 str-99
F41C6.2 idpc-3 R07E4.1 T05F1.9 ZK829.9 rsr-2 gpaa-1 C55C3.6 oac-36 wrt-6 flp-25 his-60 CC8.1 F31E8.5 R08B4.3 zak-1 cutl-14 B0432.6 abl-1 dnbp-1 nhr-118 efn-4 let-391 Y69E1A.4 C18A11.3
ubh-4 C48E7.1 C49C3.9 F01G4.6 npp-1 F46F11.7 Y50D4A.3 clec-114 immt-2 Y65B4A.4 ceh-58 C37A5.3 mcm-5 gly-14 C08F1.10 Y41E3.461 str-115 Y64H9A.1 acdh-13 Y54E10A.13 tmem-132 W04C9.4 srd-53 R05H5.7 D2030.3
ZK688.4 dhs-6 fbxb-11 T10H4.4 bar-1 clec-257 mspn-1 ikke-1 Y53F4B.36 let-383 T14F9.2 ints-5 svh-1 nhr-276 bath-40 metl-2 gtnt-19 C15H11.11 srx-120 ubc-12 ZK355.3 pho-14 C47F8.6 ZC443.4 F11E6.6
ZC317.2 srd-74 fbxc-31 pph-5 F53C3.1 srh-133 Y73E7A.1 dnsn-1 clip-1 F13H10.6 mlc-2 C41G11.1 srx-46 C24A3.9 K08D10.13 fbxb-67 Y18H1A.8 sec-61.G cbp-3 Y106G6H.8 scl-9 coa-3 F38H4.6 T28A11.18 dct-18
prp-6 Y46H3C.7 cyp-29A2 arrd-24 gtap-2 clec-156 T11F8.5 ctg-1 dpy-9 tbc-18 jmjd-3.2 F40E12.2 rga-2 ets-7 nhr-106 mec-2 Y46D2A.2 K02E7.10 C27A7.3 inx-10 C33H5.1 inpp-4B F40G9.8 F41B4.3 F02D10.6
W03G11.3 acy-2 ZK1010.6 E01G6.1 nlp-67 swsn-9 osg-1 emr-1 T25B9.2 R13A5.15 F29C12.6 dmd-6 goa-1 C06C6.8 lgc-41 clec-142 C08F8.15 nssp-8 trh-1 hcp-1 ZC504.1 ras-1 kin-32 T06E6.10 T05A7.6
inx-9 F33E2.5 pqn-78 cct-7 syx-2 fbxb-6 Y69H2.10 npr-1 mca-2 srbc-3 nspb-10 cah-5 C11H1.9 C05E11.7 ser-2 ile-2 Y19D10A.17 T01D1.8 Y65B4BL.4 nhr-205 F44B9.9 srsx-22 swsn-2.2 gtf-2A2 T02C1.1
F59F4.3 nas-28 inx-6 lrpc-1 nssp-79 gdi-1 srbc-38 spp-22 fbxb-22 fipr-28 T05B11.7 aipr-1 ril-1 epg-4 sqst-4 sms-2 twk-16 wrt-9 gly-4 rap-3 C38H2.3 ZK112.4 dyf-1 C15F1.2 Y76B12C.9
F19B2.6 T01D3.6 fox-1 nssp-84 C33D9.10 gcy-29 cdh-7 ule-1 K10G4.5 F45D11.5 F19G12.8 srh-303 C27A2.8 vab-2 dhs-9 C26C6.6 sft-1 rgs-8.2 F10E9.2 tag-115 ift-139 xtr-1 srt-59 clec-214 ooc-3
arx-7 F58E6.11 snpn-1 oac-12 F29B9.12 C06A6.7 osta-1 ins-15 sri-20 spe-36 pgp-4 clec-210 madf-1 sru-11 C23F12.4 clec-150 F14D7.14 srj-23 dnj-4 vit-6 fbxa-11 C54F6.5 rpb-8 elt-4 F42A10.9
col-62 egal-1 nlp-63 T21D12.12 Y95B8A.6 nssp-52 Y53G8AM.4 dhhc-2 pqn-76 T19H5.6 K09C6.1 set-20 top-3A hst-3.2 F46C3.7 cln-3.2 ZK512.2 cpb-1 clec-253 nprl-3 C09G5.13 C13F10.6 mrt-1 tag-321 rbd-1
F57G8.7 K07D4.2 str-181 F16H6.9 C36E6.2 K11E8.7 fbxb-31 srt-6 pifk-1A kgb-1 magu-3 syf-2 fip-3 F46A8.8 csnk-1 acbp-6 nhr-3 Y48G1BM.6 B0034.2 asp-7 F27E5.7 T22B2.2 guk-1 nas-1 nhr-253
spig-4 ncs-1 F54C1.1 pho-5 ZK105.5 rpb-6 srbc-81 F55A11.1 M03C11.6 coq-8 Y67D8C.9 T05F1.8 nekl-3 T13H5.1 nhr-176 C35B1.9 jip-1 clec-5 nlp-33 C47G2.3 ctdh-1 F58B4.2 srw-14 W04D2.4 sut-2
smg-7 Y57G11C.20 alh-1 glr-8 srd-50 F11E6.8 slfl-3 Y92H12BR.4 C14A11.9 F36A2.10 Y51A2B.8 C08F8.13 T24E12.13 snx-14 unc-15 try-10 ZK353.4 che-2 srz-61 F39D8.3 B0035.15 C43F9.5 irld-9 col-99 prx-3
pqn-52 nep-6 F35E2.8 atg-16.1 C45G3.4 srv-7 asps-1 srx-128 F54E2.2 kcnl-3 lmbr-1 F40F8.4 B0495.7 Y59A8B.26 C39B10.1 unc-2 srz-102 acbp-3 npp-8 nhr-65 clec-251 kxd-1 fbf-2 ZK1321.4 H06I04.5
hot-6 cytb-5.1 mom-4 Y53C12A.8 dhs-26 rfl-1 T19C3.2 mfsd-8.5 Y113G7A.22 Y45G5AM.4 igeg-1 mrps-10 F13D12.8 F47E1.17 aqp-1 F49C5.7 rpl-27 top-2 Y75B12B.3 acaa-2 trpp-5 C53H9.2 kin-24 F52G3.1 R102.4
lsm-5 fbxb-33 C35D10.5 srh-132 Y111B2A.12 nhr-6 fnta-1 T16H12.13 ZK783.7 ubc-9 bath-26 F45F2.9 dock-11 mrpl-50 str-143 T22C1.1 hst-6 gtf-2E2 Y38E10A.9 C08F11.10 Y65B4A.2 R01B10.3 Y34B4A.4 srh-102 nssp-51
C17F4.2 nhr-8 C50E3.11 K05G3.1 ges-1 oac-39 lrp-2 C37H5.14 zig-2 snrp-200 gcn-2 C31A11.13 R31.2 cutl-23 K09F5.1 T08B2.12 sra-31 F28A10.8 C16C4.1 str-4 ZC416.2 W08E12.6 srlf-10 zig-6 ceh-63
F47G3.4 ZC443.7 H28G03.2 ttbk-5 mir-8199 dpt-1 rps-23 lron-9 linc-114 F28H7.2 alh-12 nspa-1 pqn-73 clec-80 K09C4.1 ador-1 lgc-16 K04C1.5 F43D2.6 Y17D7B.3 wago-2 C17C3.15 twk-42 rab-3 F01G10.4
M01B2.10 Y19D10A.1 H06A10.1 Y97E10AR.4 srw-97 F49E11.7 nkcc-1 rgs-11 set-5 Y38H8A.4 B0545.4 unc-8 C39D10.11 col-87 T20D4.10 golg-5 Y9C2UA.2 tni-3 edg-1 Y41D4B.6 F01D5.3 F15D3.9 F36H12.16 T27A3.5 rnf-121
K09E2.2 Y116F11A.3 stdh-3 M01B2.13 F26G1.1 VW02B12L.2 metr-1 C08E3.14 R01H2.2 M163.10 Y55B1BL.1 T20D4.7 fbxa-154 spat-2

Transcription factor: npax-1 (Paired domain-containing protein)
